Set: Lung Female 40-49
Species: Homo sapiens
Database: Enrichr library GTEx Tissues V8 2023
Set type: genes expressed above or below average in a tissue or tissue sample
Resource: https://gtexportal.org/home/

Up-regulated or higher (100):
- CEACAM6 (CEA cell adhesion molecule 6)
- ICAM1 (intercellular adhesion molecule 1)
- TBX4 (T-box transcription factor 4)
- CCL18 (C-C motif chemokine ligand 18)
- SLC39A8 (solute carrier family 39 member 8)
- ATP11A (ATPase phospholipid transporting 11A)
- MRC1 (mannose receptor C-type 1)
- PHEX (phosphate regulating endopeptidase X-linked)
- CSF2 (colony stimulating factor 2)
- NKD2 (NKD inhibitor of Wnt signaling pathway 2)
- SFTPC (surfactant protein C)
- SFTPB (surfactant protein B)
- ACVRL1 (activin A receptor like type 1)
- RNF145 (ring finger protein 145)
- GPC3 (glypican 3)
- SFTA2 (surfactant associated 2)
- ALDH3B1 (aldehyde dehydrogenase 3 family member B1)
- NCKAP5 (NCK associated protein 5)
- VEPH1 (ventricular zone expressed PH domain containing 1)
- IL7R (interleukin 7 receptor)
- COL6A5 (collagen type VI alpha 5 chain)
- ACOXL (acyl-CoA oxidase like)
- CACNA2D2 (calcium voltage-gated channel auxiliary subunit alpha2delta 2)
- MSLN (mesothelin)
- INMT (indolethylamine N-methyltransferase)
- GPRC5A (G protein-coupled receptor class C group 5 member A)
- TMEM125 (transmembrane protein 125)
- ANOS1 (anosmin 1)
- TFEC (transcription factor EC)
- TBX2 (T-box transcription factor 2)
- MARCO (macrophage receptor with collagenous structure)
- AGTR2 (angiotensin II receptor type 2)
- ACP5 (acid phosphatase 5, tartrate resistant)
- TAL1 (TAL bHLH transcription factor 1, erythroid differentiation factor)
- NPC2 (NPC intracellular cholesterol transporter 2)
- SHROOM4 (shroom family member 4)
- EPAS1 (endothelial PAS domain protein 1)
- MS4A15 (membrane spanning 4-domains A15)
- LAMP3 (lysosome associated membrane protein 3)
- FOLR1 (folate receptor alpha)
- HECW2 (HECT, C2 and WW domain containing E3 ubiquitin protein ligase 2)
- SFTPA1 (surfactant protein A1)
- VIPR1 (vasoactive intestinal peptide receptor 1)
- SFTPA2 (surfactant protein A2)
- ITGB6 (integrin subunit beta 6)
- ADAMTS8 (ADAM metallopeptidase with thrombospondin type 1 motif 8)
- NDNF (neuron derived neurotrophic factor)
- UNC13B (unc-13 homolog B)
- SLC6A4 (solute carrier family 6 member 4)
- CALCRL (calcitonin receptor like receptor)
- WNT2 (Wnt family member 2)
- LPCAT1 (lysophosphatidylcholine acyltransferase 1)
- HTRA4 (HtrA serine peptidase 4)
- FLRT3 (fibronectin leucine rich transmembrane protein 3)
- DRAM1 (DNA damage regulated autophagy modulator 1)
- LRRK2 (leucine rich repeat kinase 2)
- SCGB3A2 (secretoglobin family 3A member 2)
- AGER (advanced glycosylation end-product specific receptor)
- SLCO2A1 (solute carrier organic anion transporter family member 2A1)
- CASS4 (Cas scaffold protein family member 4)
- NAPSA (napsin A aspartic peptidase)
- EMP2 (epithelial membrane protein 2)
- ABCA3 (ATP binding cassette subfamily A member 3)
- SNX30 (sorting nexin family member 30)
- BMP5 (bone morphogenetic protein 5)
- VEGFD (vascular endothelial growth factor D)
- TCF21 (transcription factor 21)
- A2M (alpha-2-macroglobulin)
- CCL23 (C-C motif chemokine ligand 23)
- TFPI (tissue factor pathway inhibitor)
- ADGRF5 (adhesion G protein-coupled receptor F5)
- CTSH (cathepsin H)
- GBP4 (guanylate binding protein 4)
- OLR1 (oxidized low density lipoprotein receptor 1)
- RBMS2 (RNA binding motif single stranded interacting protein 2)
- ROS1 (ROS proto-oncogene 1, receptor tyrosine kinase)
- SFTPD (surfactant protein D)
- RTKN2 (rhotekin 2)
- RHOBTB2 (Rho related BTB domain containing 2)
- WNT3A (Wnt family member 3A)
- GGTLC1 (gamma-glutamyltransferase light chain 1)
- RGCC (regulator of cell cycle)
- RAMP3 (receptor activity modifying protein 3)
- SMAD6 (SMAD family member 6)
- LTK (leukocyte receptor tyrosine kinase)
- PCDH12 (protocadherin 12)
- HTR3C (5-hydroxytryptamine receptor 3C)
- SUSD2 (sushi domain containing 2)
- RS1 (retinoschisin 1)
- SLC6A14 (solute carrier family 6 member 14)
- TMEM100 (transmembrane protein 100)
- SLCO4C1 (solute carrier organic anion transporter family member 4C1)
- DOCK4 (dedicator of cytokinesis 4)
- FCN3 (ficolin 3)
- ADGRL2 (adhesion G protein-coupled receptor L2)
- FGFR4 (fibroblast growth factor receptor 4)
- PIGA (phosphatidylinositol glycan anchor biosynthesis class A)
- CCDC102B (coiled-coil domain containing 102B)
- STARD8 (StAR related lipid transfer domain containing 8)
- SLC34A2 (solute carrier family 34 member 2)
